lytic vacuole
Dictyostelium discoideum, Gene Ontology annotations

A vacuole that is maintained at an acidic pH and which contains degradative enzymes, including a wide variety of acid hydrolases.

Identifier: GO:0000323
Parent terms: is a vacuole
Child terms with annotated genes: lysosome (161); lytic vacuole membrane (50)
Aspect: cellular component
Evidence codes: IBA biological aspect of ancestor

Genes annotated directly (2):
- DDB_G0288175 (hypothetical protein): is active in, IBA
- DDB_G0283825 (hypothetical protein): is active in, IBA

Further genes annotated to more specific terms (162):
act1, act10, act11, act12, act13, act14, act15, act16, act17, act19, act2, act20, act21, act22, act24, act3, act4, act5, act6, act7, act8, act9, alfA, amtA, amtB,
bloc1s1, bloc1s2, cln3, cln5, cprA, cprB, cprC, cprD, cprE, cprF, cprG, cryS, ctbsA, ctbsB, ctns, ctsB, ctsD, DDB_G0267590, DDB_G0267948, DDB_G0268890, DDB_G0270428, DDB_G0271546, DDB_G0272192, DDB_G0272202, DDB_G0272600,
DDB_G0273951, DDB_G0274779, DDB_G0274967, DDB_G0275773, DDB_G0275889, DDB_G0276221, DDB_G0276227, DDB_G0276365, DDB_G0276673, DDB_G0277703, DDB_G0279509, DDB_G0279705, DDB_G0279713, DDB_G0279757, DDB_G0280015, DDB_G0280247, DDB_G0281111, DDB_G0282067, DDB_G0282153, DDB_G0282233, DDB_G0283271, DDB_G0283355, DDB_G0283369, DDB_G0283567, DDB_G0284339,
DDB_G0285113, DDB_G0285823, DDB_G0286651, DDB_G0286707, DDB_G0286953, DDB_G0287405, DDB_G0288147, DDB_G0288149, DDB_G0288563, DDB_G0288569, DDB_G0288949, DDB_G0289105, DDB_G0289231, DDB_G0289749, DDB_G0290971, DDB_G0291113, DDB_G0291161, DDB_G0291191, DDB_G0291275, DDB_G0291948, DDB_G0292878, DDB_G0292906, DDB_G0293074, DDB_G0293236, DDB_G0294571,
ddiA, dhcA, dicA, drkC, fia, glb1, gluA, litaf, lmpA, lmpB, lmpC, lvsB, manA, manB, manC, manD, manE, manF, mfsd1, nagA, nagB, nagC, nagD, nagE, nramp1,
ppt3, psmD1, psmD2, rab14, rab7A, rab7B, rabK1, rabK2, rabK3, rabL, rabM, rabN1, rabN2, racH, ragA, ragC, rpkA, sapA, sec13, secG, tpp1, V4-7, vacA, vacB, vamp7A,
vamp7B, vatB, vatC, vatD-1, vatD-2, vatM, vps29, vps32, vps4, vps5, vti1A, wdr24
